# ICX5609060

Organism: Homo sapiens
Source: Probes & Drugs

Targets (5):
- RXRG (retinoid X receptor gamma): biochemical pActivity 5.77; cellular pActivity 5.55
- RXRA (retinoid X receptor alpha): biochemical pActivity 5.44; cellular pActivity 5.53
- RXRB (retinoid X receptor beta): biochemical pActivity 5.5; cellular pActivity 6.03
- RARG (retinoic acid receptor gamma): cellular pActivity 5.69
- RARB (retinoic acid receptor beta): cellular pActivity 5.86
